# PMC7382940-peerj-08-9530-s001.xlsx-Sheet1-Immune-down Stromal-down

Organism: Homo sapiens
Source: Enrichr library Rummagene signatures
Set type: gene sets mined from supplementary tables of open-access papers
Resource: https://rummagene.com/

Labelled down (497):
ABCA6, ABCD2, ABI3BP, ACAP1, ACSM5, ADAM19, ADAMDEC1, ADAMTS8, ADGRE1, ADGRF1, ADGRG5, ADH1A, ADH1B, ADH1C, ADORA3, AIF1, AIM2, ALOX5, ALOX5AP, AMPD1, ANGPTL1, ANKRD44, ANXA8, ANXA8L1, AOAH,
APOC2, AQP9, ARHGAP15, ARHGAP30, ARHGEF6, ATP6V0D2, ATP8B4, BCL2A1, BHLHE41, BIN2, BLK, BTK, BTLA, C1QA, C1QB, C1QC, C3AR1, C5AR1, C7, CADM3, CALHM6, CASS4, CCDC170, CCL11, CCL13,
CCL15, CCL17, CCL18, CCL19, CCL2, CCL21, CCL22, CCL23, CCL3, CCL3L1, CCL3L3, CCL8, CCR1, CCR2, CCR4, CCR5, CCR6, CCR7, CCR8, CD14, CD163, CD180, CD19, CD2, CD200R1,
CD200R1L, CD209, CD22, CD226, CD27, CD274, CD28, CD300C, CD300LF, CD33, CD37, CD3E, CD3G, CD4, CD40LG, CD48, CD5, CD52, CD53, CD69, CD79A, CD79B, CD80, CD84, CD86,
CEACAM21, CEACAM3, CEACAM4, CH25H, CHIT1, CHRDL1, CIBAR2, CILP, CLEC10A, CLEC12A, CLEC4A, CLEC4D, CLEC4E, CLEC5A, CLEC7A, CLMP, CMKLR1, CNR2, COL6A5, COL6A6, COLEC12, CPA3, CPED1, CPNE5, CPVL,
CR1, CR1L, CRTAM, CRYBB1, CSF1R, CSF2RA, CSF2RB, CST6, CTLA4, CTSE, CTSG, CX3CR1, CXCL10, CXCL11, CXCL12, CXCL13, CXCL14, CXCL5, CXCL6, CXCL9, CXCR5, CYBB, CYRIA, CYSLTR1, CYSLTR2,
CYTH4, CYTIP, DCN, DCSTAMP, DES, DHRS9, DMBT1, DNAJC5B, DOCK10, DOCK11, DOCK2, DOCK8, DOK2, DPEP2, DPT, DTHD1, EGR2, EOMES, EPHB6, EVI2A, EVI2B, F13A1, FABP4, FAM216B, FCER1A,
FCER1G, FCER2, FCGR1A, FCGR1BP, FCGR2A, FCGR2B, FCGR2C, FCGR3A, FCGR3B, FCMR, FCN1, FCN2, FCRL1, FCRL2, FCRL3, FCRL5, FCRLA, FERMT3, FGD2, FGL2, FLI1, FLT3, FMO1, FMO2, FOLR2,
FOLR3, FOXP3, FPR1, FPR2, FPR3, FUT7, FXYD1, FYB1, GAL3ST4, GAPT, GAS7, GBP5, GFRA1, GFRA2, GGTA1, GIMAP1, GIMAP4, GIMAP6, GIMAP8, GLIPR1, GNG2, GPNMB, GPR141, GPR174, GPR183,
GPR34, GPR65, GPR68, GPR84, GYPC, GZMK, HAPLN3, HAVCR2, HCK, HDC, HHIP, HK3, HLA-DMB, HLA-DOA, HLA-DQA1, HLA-DQA2, HLA-DQB1, HLA-DQB2, HLA-DRA, HLA-DRB1, HLA-DRB3, HLA-DRB4, HLA-DRB5, HPGDS, HS3ST3B1,
HSD11B1, HTR7, ICOS, IGSF6, IKZF1, IKZF3, IL10, IL10RA, IL12RB1, IL13RA2, IL16, IL1B, IL21R, IL22RA2, IL2RA, IL5RA, IL7R, IRAG2, IRF4, IRF8, ITGA4, ITGAL, ITGAM, ITGB2, ITK,
IVL, JAML, JCHAIN, KBTBD8, KCNA3, KCNE1, KCNJ5, KCNK13, KCNMA1, KCNMB1, KLHL6, KLRB1, KRT5, L1CAM, LAIR1, LAIR2, LAPTM5, LAT2, LAX1, LCP1, LCP2, LILRA1, LILRA2, LILRA3, LILRA4,
LILRA5, LILRA6, LILRB1, LILRB2, LILRB5, LRRC25, LSP1, LST1, LTA, LTF, LY86, LY9, LYZ, MAFB, MARCO, MATK, MCEMP1, MEI1, MEOX1, MFAP4, MMP12, MMP3, MMP7, MMP9, MNDA,
MPEG1, MRC1, MS4A1, MS4A2, MS4A4A, MS4A4E, MS4A6A, MS4A6E, MS4A7, MSR1, MYBPC2, NCF1, NCF1B, NCF1C, NCF2, NCKAP1L, NELL2, NFAM1, NFATC2, NLRC4, NLRP3, NUGGC, OGN, OLR1, OSCAR,
P2RX1, P2RX7, P2RY10, P2RY12, P2RY13, P2RY14, PAX5, PDCD1LG2, PI16, PIK3AP1, PIK3CG, PIK3R5, PIK3R6, PILRB, PLA2G2A, PLA2G2D, PLD4, PLEK, PLXDC2, PLXNC1, PNOC, POU2AF1, POU2F2, PPP1R16B, PPP2R2B,
PRAM1, PRG4, PRKCB, PSTPIP1, PTAFR, PTGDR, PTGDS, PTGER4, PTGFR, PTGS1, PTPN22, PTPN7, PTPRC, PTPRO, PYHIN1, RARRES1, RASGRP2, RASGRP4, RASSF2, RCSD1, RGS1, RGS13, RGS18, RNASE2, RNASE3,
RNASE6, ROS1, RSPO1, RTN1, RUBCNL, S100B, SAA1, SAA2, SAMD3, SAMHD1, SAMSN1, SASH3, SCGB1A1, SCIMP, SCN2B, SCN7A, SELL, SELPLG, SFTPC, SH2D1A, SIGLEC1, SIGLEC10, SIGLEC11, SIGLEC14, SIGLEC16,
SIGLEC24P, SIGLEC5, SIGLEC6, SIGLECL1, SIRPA, SIRPB1, SIRPG, SIT1, SLA, SLAMF1, SLAMF6, SLAMF7, SLAMF8, SLC1A3, SLC2A5, SLC2A9, SLC37A2, SLC7A7, SLC9A9, SLCO2B1, SNX20, SPI1, SPIB, SPN, ST8SIA1,
STAC, STAP1, SUCNR1, SYNE3, TAGAP, TASL, TCF21, TCL1A, TDO2, TESPA1, TFEC, THEMIS, TIFAB, TIGIT, TIMD4, TIPE2, TLR4, TLR7, TLR8, TMEM150B, TMEM236, TMEM255A, TMEM273, TMEM52B, TNC,
TNFRSF13B, TNFRSF17, TNFRSF8, TNFRSF9, TNFSF13B, TNFSF8, TPSAB1, TPSB2, TRAF3IP3, TRAT1, TREM2, TRPV2, TXLNB, TYROBP, VCAM1, VSIG4, WDFY4, WIPF1, WNT10A, ZBP1, ZEB2, ZNF831

Study: PMC7382940
